ELK1
Homo sapiens, Harmonizome dataset Pathway Commons Protein-Protein Interactions

ELK1, member of ETS oncogene family. This gene is a member of the Ets family of transcription factors and of the ternary complex factor (TCF) subfamily. Proteins of the TCF subfamily form a ternary complex by binding to the the serum response factor and the serum response element in the promoter of the c-fos proto-oncogene. The protein encoded by this gene is a nuclear target for the ras-raf-MAPK signaling cascade. This gene produces multiple isoforms by using alternative translational start codons and by alternative splicing. Related pseudogenes have been identified on chromosomes 7 and 14. [provided by RefSeq, Mar 2012] (NCBI Entrez Gene Database, 2002)

Link: http://www.ncbi.nlm.nih.gov/gene/2002
Set type: interacting protein
Association: protein-protein associations from low-throughput or high-throughput protein-protein interaction data
Measurement: association by data aggregation

Genes (55):
APP, BRCA1, CDK6, CEBPB, CREBBP, EGR1, ELAVL1, ELK3, ELK4, EMX1, EP300, EWSR1, FBXO25, FLI1, FOS, GRB10, GRB2, HDAC1, HOXB13, ID1, ID2, ID3, JUN, KLF4, MAD2L2,
MAP2K1, MAP2K3, MAPK1, MAPK10, MAPK11, MAPK12, MAPK13, MAPK14, MAPK15, MAPK3, MAPK6, MAPK7, MAPK8, MAPK9, MOB4, PADI4, PIAS2, PRP4K, PSEN1, RPS6KA3, RPS6KA5, SLC1A2, SNCA, SRF, STARD3NL,
STK16, SUMO1, TAOK2, UBC, UBE2I
